Structure: larval dorsal multidendritic neuron ddaD
Species: Drosophila melanogaster
Database: Alliance of Genome Resources curated wild-type expression
Description: Larval class I multidendritic neuron whose cell body is relatively anterodorsal compared to other multidendritic neurons in the dorsal sensory cluster (Grueber et al., 2002; Orgogozo and Grueber, 2005).
Identifier: FBbt:00002028
Parent terms: is a larval dorsal multidendritic neuron; is a larval multidendritic class I neuron
Child terms with annotated genes: abdominal dorsal multidendritic neuron ddaD (5)

Genes expressed here (4):
- nompC (no mechanoreceptor potential C): (larval stage, in situ reporter) PMID:20696376
- Ten-m (Tenascin major): (third instar larval stage, in situ reporter) PMID:24290980
- tutl (turtle): (third instar larval stage, immunohistochemistry) PMID:19783736; (third instar larval stage, in situ reporter) PMID:21811639
- RluA-1 (RluA pseudouridine synthase 1): (third instar larval stage, in situ reporter) PMID:33028630

Further genes annotated to more specific terms (5):
- dar1 (dendritic arbor reduction 1)
- elav (embryonic lethal abnormal vision)
- Gr66a (Gustatory receptor 66a)
- ppk (pickpocket)
- smid (smallminded)
